neurodevelopmental disorder with ataxia, hypotonia, and microcephaly
Homo sapiens, GenCC gene-disease validity submissions

Identifier: MONDO:0032816

Genes (1):
- SVBP (small vasohibin binding protein): strong (autosomal recessive, PanelApp Australia) PMID:30607023 PMID:31363758
